Organism: Homo sapiens
Source: miEAA, GO Annotations indirect mature

microRNAs (2):
- hsa-miR-297
- hsa-miR-34a-5p

microRNA set: dAMP salvage (GO:0106383)
